Transcription factor: PRDM10 (PR/SET domain 10)
Species: Homo sapiens
Database: ChEA3 tissue library, urinary
Content: genes co-expressed with the factor in samples of this tissue

Co-expressed genes (300):
CNOT1, RFX7, RCOR1, RC3H2, PSME4, WDR44, ANKRD17, BRWD3, TCF20, TNKS2, ATP2A2, NFYA, GAPVD1, HIPK1, HECTD1, PBRM1, AP4E1, UBR5, HUWE1, UBE4B, TRIP12, NUP98, RNF111, CDK13, KDM6A,
COG5, AL109923.1, EMSY, AP1G1, GSK3B, CAPRIN1, FAR1, PUM2, IDE, DIP2B, WAPL, KDM7A, SP4, LNX2, PHF12, TET3, AMER1, AFF4, RELCH, UBR1, PDS5A, ZKSCAN4, TAF4, NCOA6, RALGAPA1,
USP32, CSNK2A2, NCOA2, ACACA, RAPGEF6, IKZF5, MED12, EPC2, ZNF398, AMBRA1, UBE4A, ARID2, EP300, MSL2, AC109631.1, VCPIP1, DNAJC13, GTF2A1, TMX2P1, AC096949.1, VIRMA, APC, MYCBP2, SIN3A, TNRC6B,
ANKHD1-EIF4EBP3, LATS1, CBL, NIPBL, NUFIP2, CDK8, ZNF280C, NDEL1, ZNF800, TAB2, PPP6R3, MAP3K4, CHD8, FBXO38, TRAF6, AF131215.1, DHX8, USP24, ARFGEF1, MED13, TMEM131, EIF4G2, SH3GL1P2, TPP2, RALGAPB,
KPNA4, DPP8, MTF1, NSD1, RPS3P2, MLLT10, EPB41, RP11-506H20.2, SP3, ARID1A, HELZ, UBR4, MAPK14, SMG7, CREBBP, CEP295NL, CCT6A2P, NCKAP1, KIF1B, RPL7P57, BICD2, ITCH, TNRC6A, CRYBA1, HIVEP1,
FUT9, MED14, RP11-288H12.3, SUPT16HP1, RP11-402J7.2, SOCS5P4, KANSL1, AGO1, AQR, ATAD2B, NPM1P37, PRMT1P1, KDM3B, RASA1, SLC25A2, STRN, MED1, RYKP1, SSH2, HTT, MED23, BRAP, LARP4B, CDK12, MTOR,
YLPM1, RP11-55K22.2, QSER1, EIF4G3, RBM12, BRD1, ERBIN, STRBP, XPO4, PAPOLA, PCF11, POLR3B, STXBP5, PUM1, FNDC9, CTD-2623N2.3, SEC24B, TRERF1, RP11-39C10.1, JARID2, SEC14L1P1, LSM12P1, EEF1A1P29, MEX3C, ZFP62,
RP11-293A21.2, RC3H1, AKAP10, AGFG1, KDM5B, RP1-319M7.2, ZBTB34, POGLUT2P1, LARP4P, BTAF1, UBR3, OTUD6B, NCBP1, WDR20, SLK, SERPINH1P1, RPL3P2, PSMA6P1, MTHFD1P1, ZNF592, BIRC6, IRAK1BP1, SBNO1, ZCCHC2, RP11-16E23.4,
KMT2C, DGKA, ASCC3, SENP1, RP11-603K19.1, TMED10P1, PPP4R3A, GRK6P1, RP11-697N18.1, BRAFP1, PIKFYVE, HSPA9P1, TRAPPC8, ARF1P2, ZNF14, SPAG9, HERC1, INO80, ZNF878, SMAP1, FNIP1, EEF1A1P10, RNF103-CHMP3, RPL10L, NFXL1,
CTC-325H20.7, ZNF318, NSFP1, STK38, IQGAP1, STRN3, EEIG2, RP11-388B24.4, ELF1, ARHGAP5, HSP90B2P, RP11-618P17.4, ZNF407, RP11-109P14.8, RBM27, DDX6, VPS54, CLASP1, SETD5, RP5-1041C10.3, GAPDHP63, MID2, RP11-416L21.2, RABGAP1, RP11-77P16.1,
FBXO30, ARHGAP32, RPSAP31, AC136616.1, CNOT6, AL022067.1, ACTBP11, EIF3EP1, FEM1C, ACTR3P3, ASB7, RPS4XP21, RPS4XP6, SRPK1, CTD-2313D3.1, GNAI2P1, POLR1A, SSX13P, CHUK, CTC-512J14.7, RPS16P9, RP11-204K16.1, KMT2A, OLA1P1, RP11-307I14.2,
CTB-52I2.4, RP11-96C23.12, SP1, NRF1, LIG3, INTS4P2, PPIP5K1, ZBTB6, USP34, KAT6A, RP3-486I3.4, MTRNR2L10, BLTP3B, KPNA1, CTC-398G3.2, GRK3, ANAPC1, RP11-32B5.1, TRPM7, JMY, OR7E59P, RPS15AP25, RP11-615I2.3, ATXN7L1, TNPO1P3
